# L-phenylalanine metabolic process (GO:0006558)

Organism: Caenorhabditis elegans
Source: WormEnrichr library GO Biological Process AutoRIF Predicted zscore
Set type: genes predicted for the term from their co-expression with genes already linked to it

Genes (200):
syd-1, atl-1, pde-1, sur-2, rbf-1, mfsd-6, nrx-1, dgk-1, arcp-1, kvs-3, vab-1, cam-1, prhg-1, cah-2, ser-3, F54B3.1, K11H12.9, frm-8, R05D3.12, dgk-3, sipa-1, trr-1, ida-1, ZK524.4, rbc-2,
gogo-1, lin-59, che-12, ckr-2, kcnl-3, snx-13, srgp-1, met-2, T04C9.1, ZK1307.7, efr-3, rpi-2, lat-1, dmsr-5, M03C11.1, dip-2, T24B8.7, rin-1, dop-5, ptp-3, dkf-2, ncx-4, C03H5.6, akap-1, F37A4.6,
hpo-11, nlr-1, F10E7.9, fmil-1, osm-3, cdka-1, daf-2, par-1, hecd-1, gpa-7, unc-14, pld-1, lin-13, Y54G2A.26, unc-103, dmsr-8, Y50D7A.8, trk-1, micu-3, frpr-19, unc-73, smg-1, dop-6, egl-27, egl-10,
ztf-7, bris-1, glb-25, pis-1, shl-1, B0511.12, F54C9.7, che-7, Y75B8A.13, zig-5, daf-19, F53C3.5, ssr-2, C03E10.3, gar-2, phka-1, ilcr-1, unc-16, sax-7, dmsr-1, dop-2, F09E5.10, srsy-2, wdfy-3, olrn-1,
glc-3, mapk-15, gei-17, unc-40, tag-151, tyra-3, rabx-5, DH11.5, C18H2.2, VM106R.1, tol-1, let-711, zfp-1, mod-5, seb-3, dcaf-1, fnip-2, magi-1, vps-50, unc-26, tra-2, lin-14, lst-6, nlp-8, pde-2,
snt-3, bltp-2, mrck-1, nsf-1, ptl-1, lgc-57, pde-3, zoo-1, F46F11.1, rrf-3, jip-1, amt-3, lin-49, daf-5, F23H11.2, B0491.6, cls-3, T28B11.1, ttc-17, cah-1, eat-4, attf-3, daf-37, gpr-158, nhl-2,
vps-8, R10F2.5, tbc-8, acr-5, hgap-2, gex-3, ints-2, twk-2, unc-2, cal-4, tbc-9, egl-2, kcnl-1, dgk-5, cha-1, glb-24, bug-1, unc-79, ret-1, grk-2, shw-1, jnk-1, mgl-3, sul-2, mig-38,
qui-1, mtm-3, nte-1, tba-5, nca-2, F54C8.6, lgc-56, let-363, dgk-4, mtm-6, pag-3, trpp-9, zyg-9, fbxl-3, vps-11, pdfr-1, sulp-1, Y106G6G.2, ZK688.5, Y71G10AR.4, clk-2, pmr-1, ckk-1, exp-2, catp-6
